Organism: Homo sapiens
Source: Gene Ontology annotations
Aspect: biological process
Evidence codes: IDA direct assay

Genes annotated directly (2):
- CEP250 (centrosomal protein 250): involved in, IDA PMID:9647649
- CTNNB1 (catenin beta 1): involved in, IDA PMID:18086858

Further genes annotated to more specific terms (1):
- NEK2 (NIMA related kinase 2)

GO term: regulation of centriole-centriole cohesion
Any process that modulates the extent to which the two centrioles within a centrosome remain tightly paired; may be mediated by the assembly and disassembly of a proteinaceous linker.
Identifier: GO:0030997
Parent terms: is a regulation of cell cycle process; part of centrosome cycle
Regulates: regulates centriole-centriole cohesion
Child terms with annotated genes: negative regulation of centriole-centriole cohesion (1)
